UGCG
Homo sapiens, Harmonizome dataset Pathway Commons Protein-Protein Interactions

UDP-glucose ceramide glucosyltransferase. This gene encodes an enzyme that catalyzes the first glycosylation step in the biosynthesis of glycosphingolipids, which are membrane components containing lipid and sugar moieties. The product of this reaction is glucosylceramide, which is the core structure of many glycosphingolipids. [provided by RefSeq, Dec 2014] (NCBI Entrez Gene Database, 7357)

Link: http://www.ncbi.nlm.nih.gov/gene/7357
Set type: interacting protein
Association: protein-protein associations from low-throughput or high-throughput protein-protein interaction data
Measurement: association by data aggregation

Genes (18):
APP, GAB2, GRB2, IL2, IL2RA, IL2RB, IL2RG, JAK1, JAK3, LCK, PIK3CA, PIK3R1, PTPN11, RTN1, RTN3, SHC1, SOS1, UBC
